Organism: Escherichia coli K-12
Source: Gene Ontology annotations
Aspect: biological process
Evidence codes: EXP inferred from experiment; IMP mutant phenotype

Genes annotated directly (4):
- caiB: acts upstream of or within, EXP PMID:8188598
- caiD (crotonobetainyl-CoA hydratase): acts upstream of or within, EXP PMID:7815937
- fixA (putative electron transfer flavoprotein FixA): acts upstream of or within, IMP PMID:12081978
- fixB (putative electron transfer flavoprotein FixB): acts upstream of or within, IMP PMID:12081978

GO term: carnitine catabolic process
The chemical reactions and pathways resulting in the breakdown of carnitine (hydroxy-trimethyl aminobutyric acid), a compound that participates in the transfer of acyl groups across the inner mitochondrial membrane.
Identifier: GO:0042413
Synonyms: carnitine breakdown; carnitine catabolism; carnitine degradation; vitamin Bt catabolic process; vitamin Bt catabolism
Parent terms: is a amino-acid betaine catabolic process; is a carnitine metabolic process
